hsa-miR-190
Homo sapiens, Harmonizome dataset TargetScan Predicted Nonconserved microRNA Targets

Link: http://www.targetscan.org/cgi-bin/targetscan/vert_70/targetscan.cgi?mirg=hsa-miR-190
Set type: microRNA
Association: target gene-microRNA associations predicted using nonconserved miRNA seed sequences
Measurement: association by computational motif search

Genes (235):
MYCBP2 TRIM55 WDR44 POLI AZIN1 MMAA MDFIC BBS4 TOMM5 CSN2 NAIF1 CROT ADGRE3 EYS PSMA8 PAX3 COL11A1 ASAP2 LMBRD2 CRIPT DEPDC5 OPA3 IL2 DMXL1 PLCZ1
FBXO22 SEC23A GYG1 KCTD12 PCNX4 TMEM161B CNN3 POC1B HUS1 ALPK3 CPOX SLC46A3 ZDHHC15 ERI2 ZFP1 RNF125 TEX15 CXADR SCPEP1 SLC2A2 C6orf136 CCDC179 ACTR3 NR3C1 ANGPTL1
CLDN23 CT47A6 CT47A5 ZBTB11 C3orf38 CT47B1 CT47A11 XRN1 TMEM45B TANK OTUD4 CT47A8 CT47A7 CT47A4 CT47A3 CT47A2 CT47A1 CT47A10 CT47A9 ZNF280D RNF144B SCAF11 LPCAT2 SEC22A CYP2U1
LRRC31 CD1C DOCK9 ZNF608 OSTM1 CDNF RNF170 RAB8A MUC17 DHX33 ADAMTS9 CCDC186 SLC15A2 MBLAC2 FNDC1 SF3A3 RWDD2B NHLRC2 GCLC ZSCAN26 PCDHB13 MOCS3 ZSCAN31 PCF11 SLC25A5
PRKRA RBL2 SPC25 FNIP1 SLC35F5 DNAH8 PCDH17 ZNF529 DAZL KCTD3 CYP24A1 GUCY1B1 SULT1E1 AASS C18ORF21 PPBP ZNF665 ERG PRR15L MAST4 PPCS FBXO33 PFDN4 MBL2 GRIA4
STK17B ANO4 ARHGAP42 CRISPLD2 ZNF564 RPL37 EFR3A GUCY1A1 EDIL3 NPNT PPP2R5C ARHGEF12 SPATA18 DNAJB14 ISOC1 METAP1 H1-0 ATP6V1G1 FGD6 MRPL35 CASD1 SLC26A3 RAG1 RAB27A CLEC12B
STK17A SMCO1 GPR137C ENOX2 TRAM1 AP1S2 AP1S3 UQCC6 PARP14 UBLCP1 KCNIP4 SIGMAR1 MALT1 TADA1 SANBR REDIC1 HYCC2 OR51E2 DCUN1D5 UFM1 AP4S1 NTS RUMY2 C22orf46P CASP2
RUMY4 MIER1 KIAA0319 LMLN KBTBD7 ITGAD SCN7A NADK2 FCRL1 ZNF382 KLHL42 STAM2 POF1B MMP8 ESCO2 EPB41L4B RUMY1 PGCKA1 ARPC1A STS AK5 RGS21 KDM5A AGBL4 UNC119B
HECW1 BCKDHB TRMT5 HERC3 TRIM33 RIPOR2 LAX1 LEPR RAB9B ACTG1 LNX2 C1GALT1C1 TOR1B AGK PLCB4 HMCN1 TMF1 TFEC ZNF280C SLC6A16 ENOSF1 HGF NUDT12 NFKBIZ STAU2
G2E3 ABCA8 CTXN2 EPHA5 UGT3A1 PLEKHF2 CAPS2 ACTC1 BNIP3L FRMD6
